# noradrenergic neuron fate commitment

Organism: Bos taurus
Source: Gene Ontology annotations
Aspect: biological process
Evidence codes: IEA electronic annotation

The process in which the developmental fate of a cell becomes restricted such that it will develop into a noradrenergic neuron.

Genes annotated directly (1):
- ASCL1 (achaete-scute family bHLH transcription factor 1): involved in, IEA

Identifier: GO:0003359
Synonyms: norepinephrine secreting neuron fate commitment
Parent terms: is a neuron fate commitment; part of noradrenergic neuron differentiation
